Cell type: Cytotoxic T cell, Esophagus
Species: Homo sapiens
Database: CellMarker 2.0
Cell Ontology: CL:0000910
Papers: scRNA-seq assessment of the human lung, spleen, and esophagus tissue stability after cold preservation. Genome biology 2020 (PMID 31892341)
Tissue: Esophagus
Condition: normal

Marker genes (3):
- GNLY (granulysin): experiment (PMID 31892341)
- GZMB (granzyme B): experiment (PMID 31892341)
- PRF1 (perforin 1): experiment (PMID 31892341)
